NR4A1 (nuclear receptor subfamily 4 group A member 1)
Homo sapiens, ChEA3, ARCHS4 co-expression library

Content: the 300 genes whose expression follows the factor's most closely across public RNA-seq samples

Co-expressed genes (300):
NR4A3, EGR3, FOSB, CSRNP1, ATF3, NR4A2, ZFP36, EGR2, NFKBID, PER1, RHOB, JUN, SGK1, CD83, ZFP36L1, TRIB1, TAMALIN, HBEGF, C1QB, OLR1, IER2, KLF4, JUNB, CH25H, CEBPD,
COL7A1, CXCL16, GADD45B, JUND, SIK1, VSIG4, ZNF331, BTG2, TREM2, KLF6, FOSL2, DUSP1, FOS, BHLHE40, MS4A7, GJA4, B3GNT5, PALD1, SLCO2B1, C1QC, EGR1, ITPRIP, TMIGD3, KDM6B, TMEM52B,
CCL4, RNASET2, SLC2A5, PLK3, LAMA5, RHBDF2, REL, SLC11A1, C3AR1, C1QA, SLC25A25, LTBP4, USP36, GPX1P1, HSPA1A, BMP2, TNS2, MAFK, OR51C1, KLF10, SH2B3, GEM, FCGR1A, SH3TC1, CCL3,
CD86, PIM3, ETS2, ARID5A, CSF2RA, OTUD1, SOCS3, CCN1, NFATC1, PPP1R15A, MAN2C1, PDK4, RASGEF1C, DNAJB1, LTC4S, RAB20, LDLR, SPP1, NEDD9, DUSP8P5, MCL1, HSPA1B, ECHDC2, JDP2, RGS1,
ZC3H12A, RBPMS2P1, LY86, MAP3K8, A2M, ANO7, SERTAD1, IER5, C3, BAG3, TIPE3, APOE, ABL2, NFKBIA, MYADM, NFKBIZ, DAGLB, AKAP13, CCDC57, CCL3L3, OR52Y1P, CSF1R, GPR34, CREM, FMNL3,
TNF, MAP2K3, ADORA3, CSRP1, OR51E2, GPX1, MEF2D, MYO15B, BHLHE41, MROH1, GSTM2, DUSP5, TTLL3, MAFB, GAA, PPP1R15B, TRPM4, RILPL2, KLK4, RNF19A, PLD4, PNPLA7, TNS1, ADAM28, ADAP2,
KLF9, DUSP8, IRS2, BIN1, CCL4L2, CD14, RGL3, HIVEP3, HLA-DMA, GPR183, HAVCR2, FCGR1BP, TPCN1, FCGRT, MLXIP, EGR4, CRISPLD2, PDGFB, MKNK1, CD74, SFTPD, MSR1, TMEM119, XRCC5, DOCK6,
GABARAPL1, PLXDC2, NOTCH4, POTEI, BTBD19, BCL6, SIGLEC10, SFMBT2, KCNJ8, PCSK7, LTBP3, SLC45A3, LMAN1L, TLE2, THBD, IFITM10, TMPRSS2, FCER1G, ADAMTS1, TSPYL2, TRPM8, ELL2, ENOSF1, KMT2D, CD81,
PSMA4, PPP1R10, NCKAP5L, MS4A4A, DUOX1, YWHAE, RGPD5, RGCC, RELB, SCIN, NXF1, PRELP, FOLR2, HLA-DRB4, EMP2, WDR90, ICOSLG, GSN, TREM1, ANKH, PLEKHG2, AGER, SNX9, CICP14, ITPKC,
PKD1P1, CSNK1D, HLA-DRB1, TUBB, LENG8, CBX3, CYP4F30P, NFIC, EPPK1, MLPH, D2HGDH, FAM20A, P2RY12, NFIL3, METRNL, SZT2, PADI2, LYVE1, GADD45G, CCT4, TMEM176B, VASH1, WDR91, HLA-DMB, CCT8,
PPP1R13B, UBC, PAICS, OLA1, KYNU, DNAJA4, TNRC18, CCT6A, TBC1D8, PPARD, SLA, EIF4A3, LILRB4, CASZ1, IGFBP7, MYH11, CEBPB, BEST1, SRRM2, ADAMTSL2, ELF3, CSE1L, RASD1, FILIP1L, RAN,
LDHB, SNRPC, TRAV6, STAG3L5P, CFLAR, PILRB, KANK2, SSB, KIFC3, CATIP, GDI2, IDUA, EPAS1, SGSM2, PHLDB1, VSTM4, SPDYE16, NPHS1, LLGL2, PLXDC1, RRAD, SPRY2, BRD9, PGGHG, IRAK2
